GO term: mitotic cohesin complex
Species: Arabidopsis thaliana
Database: Gene Ontology annotations
Description: A cohesin complex that mediates sister chromatid cohesion during mitosis; has a subunit composition distinct from that of the meiotic cohesin complex.
Identifier: GO:0030892
Parent terms: is a cohesin complex
Aspect: cellular component
Evidence codes: IBA biological aspect of ancestor

Genes annotated directly (1):
- TTN7 (Structural maintenance of chromosomes (SMC) family protein): part of, IBA
